# auxotrophy (lysine)

Organism: Saccharomyces cerevisiae S288C
Source: Saccharomyces Genome Database phenotype annotations

Genes whose perturbation gives this phenotype (10):
- GRX5 (monothiol glutaredoxin GRX5): null, classical genetics PMID:11950925
- IBA57 (Iba57p): null, classical genetics PMID:18086897
- ISA1 (Fe-binding Fe/S cluster assembly protein ISA1): null, classical genetics PMID:10805735
- ISA2 (Isa2p): null, classical genetics PMID:10805735
- LYS1 (saccharopine dehydrogenase (NAD+, L-lysine-forming)): unspecified, classical genetics PMID:17247984
- LYS2 (L-aminoadipate-semialdehyde dehydrogenase): conditional, classical genetics, conditional lysine auxotroph; grows well on media without lysine at 30 deg C and 37 deg C but not at PMID:6326126; reduction of function, classical genetics PMID:6326126; reduction of function, classical genetics PMID:3921525
- LYS21 (homocitrate synthase LYS21): null, classical genetics, auxotrophy is only observed during respiratory growth PMID:18524920
- LYS5 (holo-): reduction of function, classical genetics, leaky auxotrophy PMID:3921525; unspecified, classical genetics PMID:4998031
- SOD1 (superoxide dismutase SOD1): null, classical genetics, in aerobic conditions PMID:8910528; null, classical genetics PMID:1526970
- SYM1 (ethanol metabolism protein): null, classical genetics, unable to grow in the absence of lysine at any temperature PMID:36899826

Parent terms: is a auxotrophy
